Compounds and their targets, DGIdb
Organism: Homo sapiens
Each line gives the genes, then the name.

FAAH (TTD); MGLL (TTD) -> Carbamide derivative 24
FAAH (TTD); MGLL (TTD) -> Carbamide derivative 25
FAAH (TTD); MGLL (TTD) -> Carbamide derivative 26
FAAH (TTD); MGLL (TTD) -> Carbamate derivative 10
FAAH (TTD); MGLL (TTD) -> Carbamate derivative 16
FAAH (TTD); MGLL (TTD) -> Pyrazole derivative 83
FAAH (TTD); MGLL (TTD) -> Pyrazole derivative 84
FAAH (TTD); PTGS2 (TTD) -> Carbamate derivative 2
FAAH (TTD, TdgClinicalTrial) -> IW-6118
FAAH (TTD, TdgClinicalTrial) -> IPI-940
FAAH (TdgClinicalTrial) -> V158866
FAAH (inhibitor; ChEMBL, DTC, GuideToPharmacology, TTD) -> PF-04457845
FAAH (inhibitor; ChEMBL, GuideToPharmacology, TTD) -> JNJ-42165279
FAAH (inhibitor; DTC, GuideToPharmacology); EPHX2 (inhibitor; GuideToPharmacology) -> PF750
FAAH (inhibitor; GuideToPharmacology) -> PF3845
FAAH (inhibitor; GuideToPharmacology) -> BIA 10-2639
FAAH (inhibitor; GuideToPharmacology) -> EXAMPLE 13 [WO2009109743]
FAAH (inhibitor; GuideToPharmacology) -> BIA 10-2474
FAAH (inhibitor; GuideToPharmacology) -> JNJ40355003
FAAH (inhibitor; GuideToPharmacology) -> MM-433593
FAAH (inhibitor; GuideToPharmacology); MGLL (inhibitor; GuideToPharmacology) -> CAY10499
FAAH (inhibitor; GuideToPharmacology); MGLL (inhibitor; GuideToPharmacology) -> SA-57
FAAH (inhibitor; GuideToPharmacology); MGLL (inhibitor; GuideToPharmacology); AOAH (inhibitor; GuideToPharmacology) -> JZL195
FAAH (inhibitor; GuideToPharmacology); PTGS2 (inhibitor; GuideToPharmacology); PTGS1 (inhibitor; GuideToPharmacology) -> (S)-ARN2508
FAAH2 (inhibitor; GuideToPharmacology) -> LY2077855
FAAH2 (inhibitor; GuideToPharmacology); FAAH (inhibitor; GuideToPharmacology) -> OL135
FAAH2 (inhibitor; GuideToPharmacology); FAAH (inhibitor; GuideToPharmacology) -> ASP8477
FABP4 (TTD) -> PMID27109571-Compound-7
FABP4 (TTD) -> PMID27109571-Compound-8
FABP4 (TTD) -> PMID27109571-Compound-9
FABP4 (TTD) -> PMID27109571-Compound-10
FABP4 (TTD) -> PMID27109571-Compound-11
FABP4 (TTD); FABP5 (TTD) -> PMID27109571-Compound-23
FABP4 (TTD); FABP5 (TTD) -> PMID27109571-Compound-27
FABP4 (TTD); FABP5 (TTD) -> PMID27109571-Compound-29
FABP4 (TTD); FABP5 (TTD) -> PMID27109571-Compound-12
FABP4 (TTD); FABP5 (TTD) -> PMID27109571-Compound-18
FABP4 (TTD); FABP5 (TTD) -> PMID27109571-Compound-26
FABP4 (TTD); FABP5 (TTD) -> PMID27109571-Compound-28
FABP4 (TTD); FABP5 (TTD) -> PMID27109571-Compound-31
